NONMMUG026109
Mus musculus, miEAA, NPInter mature

microRNAs (2):
- mmu-miR-196a-5p
- mmu-miR-98-5p
